Relations of Homo sapiens ZNHIT6 in curated interaction databases, through Pathway Commons

ZNHIT6 interacts with ACE2 (BioGRID) [PMID 37499664]; AGBL4 (BioGRID) [PMID 36674791]; AHCYL2 (IntAct/BioGRID) [PMID 28514442, 33961781]; ANKRD9 (BioGRID) [PMID 33961781]; ASB3 (IntAct/BioGRID) [PMID 28514442]; BRD8 (BioGRID) [PMID 31753913]; CARD8 (IntAct/BioGRID) [PMID 26186194, 28514442, 33961781]; CCNF (BioGRID) [PMID 33729478, 36114006]; CCT8L2 (BioGRID) [PMID 33961781]; CDC16 (IntAct/BioGRID) [PMID 28514442]; CIAO2A (BioGRID) [PMID 33961781]; CIB2 (BioGRID) [PMID 33961781]; CUL3 (BioGRID) [PMID 35563538]; EEF1AKMT3 (BioGRID) [PMID 33961781]; EGLN3 (BioGRID) [PMID 26972000]; ELAVL1 (BioGRID) [PMID 19322201]; ETS1 (IntAct) [PMID 20195357]; F9 (IntAct/BioGRID) [PMID 28514442, 33961781]; FBLN5 (BioGRID) [PMID 33961781]; FTL (BioGRID) [PMID 33961781]; FZR1 (BioGRID) [PMID 33306668]; GCH1 (BioGRID) [PMID 33961781]; GDI1 (BioGRID) [PMID 35271311]; HNF4A (BIND) [PMID 14988562]; HNRNPCL2 (BioGRID) [PMID 33961781].
ZNHIT6 interacts with IL13RA2 (IntAct/BioGRID) [PMID 28514442, 33961781]; IL17RA (IntAct/BioGRID) [PMID 28514442]; KCNE3 (BioGRID) [PMID 33961781]; KPNA1 (BioGRID) [PMID 33961781]; LGI1 (BioGRID) [PMID 33961781]; LIPH (BioGRID) [PMID 26186194]; LY86 (BioGRID) [PMID 33961781]; MDM2 (IntAct) [PMID 20195357]; NAA11 (BioGRID) [PMID 33961781]; NOP58 (IntAct/BioGRID) [PMID 17636026, 35271311]; NUFIP1 (IntAct/BioGRID) [PMID 17636026, 25404746, 33961781]; PCDH20 (IntAct/BioGRID) [PMID 28514442]; PCDHGA5 (IntAct/BioGRID) [PMID 28514442]; PDE7B (BioGRID) [PMID 33961781]; PIPSL (BioGRID) [PMID 33961781]; PLEKHA4 (BioGRID) [PMID 31091453]; PML (BioGRID) [PMID 34795231]; PPP4R1L (BioGRID) [PMID 33961781]; PRNP (BioGRID) [PMID 36543142]; PROZ (IntAct/BioGRID) [PMID 28514442]; PRPS2 (BioGRID) [PMID 33961781]; PTGES3 (BioGRID) [PMID 33961781, 35271311]; QKI (BioGRID) [PMID 33961781]; RAD51B (BioGRID) [PMID 33961781]; RECQL4 (BioGRID) [PMID 29229926].
ZNHIT6 interacts with RNF169 (IntAct) [PMID 21252943]; RUVBL1 (IntAct/BioGRID) [PMID 25404746, 28514442, 33961781]; RUVBL2 (BioGRID) [PMID 35271311]; S100P (BioGRID) [PMID 33961781]; SIRT1 (BioGRID) [PMID 23382074]; SKAP1 (IntAct/BioGRID) [PMID 26186194, 28514442]; SMAD2 (BIND/IntAct/BioGRID/HPRD) [PMID 15231748]; TENT5A (IntAct/BioGRID) [PMID 28514442]; TGM5 (IntAct/BioGRID) [PMID 28514442, 33961781]; TRIM52 (BioGRID) [PMID 33961781]; TUBB (IntAct/BioGRID) [PMID 28514442, 33961781]; TUBB4B (BioGRID) [PMID 33961781]; UBXN6 (BioGRID) [PMID 33961781]; VWCE (IntAct/BioGRID) [PMID 28514442, 33961781]; ZCCHC7 (BioGRID) [PMID 26186194]; ZNHIT3 (BioGRID) [PMID 25404746]; ZRANB1 (BioGRID) [PMID 35944360].